fucose-1-phosphate guanylyltransferase activity
Homo sapiens, Gene Ontology annotations

Catalysis of the reaction: beta-L-fucose 1-phosphate + GTP + H+ = diphosphate + GDP-beta-L-fucose.

Identifier: GO:0047341
Synonyms: GTP:fucose-1-phosphate guanylyltransferase activity
Parent terms: is a guanylyltransferase activity
Aspect: molecular function
Evidence codes: IBA biological aspect of ancestor; IDA direct assay; IEA electronic annotation; TAS traceable author statement

Genes annotated directly (1):
- FPGT (fucose-1-phosphate guanylyltransferase): enables, IDA PMID:9804772; TAS; IEA; IBA
